breast ductal carcinoma
Xenopus laevis, Alliance of Genome Resources disease annotations

A breast carcinoma that derives from the lining of milk ducts.

Identifier: DOID:3007
Synonyms: BREAST DUCTAL ADENOCARCINOMA; ductal breast carcinoma; duct carcinoma
Parent terms: is a breast carcinoma; is a Ductal Carcinoma
Child terms with annotated genes: invasive ductal carcinoma (96)
Evidence codes: IEA electronic annotation

Associated genes (18):
- bcar1.L (BCAR1, Cas family scaffold protein L homeolog): implicated via orthology, IEA based on BCAR1 (Hsa)
- bcar1.S (BCAR1, Cas family scaffold protein S homeolog): implicated via orthology, IEA based on BCAR1 (Hsa)
- bsg.L (basigin (Ok blood group) L homeolog): marker via orthology, IEA based on BSG (Hsa)
- bsg.S (basigin (Ok blood group) S homeolog): marker via orthology, IEA based on BSG (Hsa)
- cd44.L (CD44 molecule (IN blood group) L homeolog): implicated via orthology, IEA based on CD44 (Hsa)
- cd44.S (CD44 molecule (IN blood group) S homeolog): implicated via orthology, IEA based on CD44 (Hsa)
- ebag9.L (estrogen receptor binding site associated, antigen, 9 L homeolog): marker via orthology, IEA based on EBAG9 (Hsa)
- ebag9.S (estrogen receptor binding site associated, antigen, 9 S homeolog): marker via orthology, IEA based on EBAG9 (Hsa)
- plk4.L (polo like kinase 4 L homeolog): marker via orthology, IEA based on PLK4 (Hsa)
- plk4.S (polo like kinase 4 S homeolog): marker via orthology, IEA based on PLK4 (Hsa)
- rictor.L (RPTOR independent companion of MTOR, complex 2 L homeolog): implicated via orthology, IEA based on RICTOR (Hsa)
- rictor.S (RPTOR independent companion of MTOR, complex 2 S homeolog): implicated via orthology, IEA based on RICTOR (Hsa)
- slco1b3.L (solute carrier organic anion transporter family member 1B3 L homeolog): marker via orthology, IEA based on SLCO1B3 (Hsa)
- slco1b3.S (solute carrier organic anion transporter family member 1B3 S homeolog): marker via orthology, IEA based on SLCO1B3 (Hsa)
- tp73.L (tumor protein p73 L homeolog): marker via orthology, IEA based on TP73 (Hsa)
- tp73.S (tumor protein p73 S homeolog): marker via orthology, IEA based on TP73 (Hsa)
- xiap.L (X-linked inhibitor of apoptosis L homeolog): marker via orthology, IEA based on XIAP (Hsa)
- xiap.S (X-linked inhibitor of apoptosis S homeolog): marker via orthology, IEA based on XIAP (Hsa)

Further genes annotated to more specific terms (92):
- ccl5.S (chemokine (C-C motif) ligand 5 S homeolog)
- ccl5.L (chemokine (C-C motif) ligand 5 L homeolog)
- inha.L (inhibin subunit alpha L homeolog)
- fhit.S (fragile histidine triad S homeolog)
- prkci.S (protein kinase C iota S homeolog)
- map2k4.S (mitogen-activated protein kinase kinase 4 S homeolog)
- ar.L (androgen receptor L homeolog)
- socs3l.S (suppressor of cytokine signaling 3-Like S homeolog)
- met.L (MET proto-oncogene, receptor tyrosine kinase L homeolog)
- arpc2.S (actin related protein 2/3 complex subunit 2 S homeolog)
- wif1.S (WNT inhibitory factor 1 S homeolog)
- mmp13.S (matrix metallopeptidase 13 S homeolog)
- ntrk3.L (neurotrophic receptor tyrosine kinase 3 L homeolog)
- akt1.S (AKT serine/threonine kinase 1 S homeolog)
- cav1.S (caveolin 1 S homeolog)
- dlg1.L (discs, large homolog 1 L homeolog)
- hoxb7.L (homeobox B7 L homeolog)
- anxa1.L (annexin A1 gene 1 L homeolog)
- adgrb1.L (adhesion G protein-coupled receptor B1 L homeolog)
- anxa1.3.S (annexin A1 gene 3 S homeolog)
- anxa2.S (annexin A2 S homeolog)
- fgd1.L (FYVE, RhoGEF and PH domain containing 1 L homeolog)
- socs3l.L (suppressor of cytokine signaling 3-Like L homeolog)
- foxc1.S (forkhead box C1 S homeolog)
- aurka.L (aurora kinase A L homeolog)
- foxc1.L (forkhead box C1 L homeolog)
- nefl.L (neurofilament light chain L homeolog)
- cav1.L (caveolin 1 L homeolog)
- anxa1.2.L (annexin A1 gene 2 L homeolog)
- met.S (MET proto-oncogene, receptor tyrosine kinase S homeolog)
- anxa1.3.L (annexin A1 gene 3 L homeolog)
- areg.S (Amphiregulin S homeolog)
- pcna.L (proliferating cell nuclear antigen L homeolog)
- fgd1.S (FYVE, RhoGEF and PH domain containing 1 S homeolog)
- hif1a.S (hypoxia inducible factor 1 subunit alpha S homeolog)
- xrcc1.S (X-ray repair complementing defective repair in Chinese hamster cells 1 S homeolog)
- socs1.L (suppressor of cytokine signaling 1 L homeolog)
- socs2.S (suppressor of cytokine signaling 2 S homeolog)
- adam28.2.L (ADAM metallopeptidase domain 28, gene 2 L homeolog)
- rad50.S (RAD50 homolog, double strand break repair protein S homeolog)
- hoxb7.S (homeobox B7 S homeolog)
- anxa1.2.S (annexin A1 gene 2 S homeolog)
- il18.L (interleukin 18 gene 1 L homeolog)
- adgrb1.S (adhesion G protein-coupled receptor B1 S homeolog)
- socs2.L (suppressor of cytokine signaling 2 L homeolog)
- mier3.L (mesoderm induction early response 1, family member 3 L homeolog)
- jup.L (junction plakoglobin L homeolog)
- adam28.2.S (ADAM metallopeptidase domain 28, gene 2 S homeolog)
- xrcc1.L (X-ray repair complementing defective repair in Chinese hamster cells 1 L homeolog)
- crkl.S (v-crk avian sarcoma virus CT10 oncogene homolog-like S homeolog)
- dlg1.S (discs, large homolog 1 S homeolog)
- brms1.L (BRMS1, transcriptional repressor and anoikis regulator L homeolog)
- socs3.L (suppressor of cytokine signaling 3 L homeolog)
- ubr5.S (ubiquitin protein ligase E3 component n-recognin 5 S homeolog)
- aurka.S (aurora kinase A S homeolog)
- ezh2.S (enhancer of zeste 2 polycomb repressive complex 2 subunit S homeolog)
- fhit.L (fragile histidine triad L homeolog)
- crkl.L (v-crk avian sarcoma virus CT10 oncogene homolog-like L homeolog)
- wif1.L (WNT inhibitory factor 1 L homeolog)
- anxa2.L (annexin A2 L homeolog)
- hif1a.L (hypoxia inducible factor 1 subunit alpha L homeolog)
- anxa1.S (annexin A1 gene 1 S homeolog)
- nefl.S (neurofilament light chain S homeolog)
- inha.S (inhibin subunit alpha S homeolog)
- ncoa4.L (nuclear receptor coactivator 4 L homeolog)
- ezh2.L (enhancer of zeste 2 polycomb repressive complex 2 subunit L homeolog)
- vegfc.S (vascular endothelial growth factor C S homeolog)
- socs1.S (suppressor of cytokine signaling 1 S homeolog)
- ncoa4.S (nuclear receptor coactivator 4 S homeolog)
- ubr5.L (ubiquitin protein ligase E3 component n-recognin 5 L homeolog)
- clu.L (clusterin L homeolog)
- kit.L (KIT proto-oncogene receptor tyrosine kinase L homeolog)
- areg.L (Amphiregulin L homeolog)
- runx3.L (RUNX family transcription factor 3 L homeolog)
- socs3.S (suppressor of cytokine signaling 3 S homeolog)
- arpc2.L (actin related protein 2/3 complex subunit 2 L homeolog)
- pcna.S (proliferating cell nuclear antigen S homeolog)
- csnk1e.S (casein kinase 1 epsilon S homeolog)
- kit.S (KIT proto-oncogene receptor tyrosine kinase S homeolog)
- ntrk3.S (neurotrophic receptor tyrosine kinase 3 S homeolog)
- prkci.L (protein kinase C iota L homeolog)
- runx3.S (RUNX family transcription factor 3 S homeolog)
- akt1.L (AKT serine/threonine kinase 1 L homeolog)
- rad50.L (RAD50 homolog, double strand break repair protein L homeolog)
- mier3.S (mesoderm induction early response 1, family member 3 S homeolog)
- il18.S (interleukin 18 gene 1 S homeolog)
- hsd17b1.L (hydroxysteroid (17-beta) dehydrogenase 1 L homeolog)
- vegfc.L (vascular endothelial growth factor C L homeolog)
- map2k4.L (mitogen-activated protein kinase kinase 4 L homeolog)
- csnk1e.L (casein kinase 1 epsilon L homeolog)
- kiss1.S (kisspeptin S homeolog)
- jup.S (junction plakoglobin S homeolog)
